microRNA set: embryonic skeletal system morphogenesis (GO:0048704)
Species: Gallus gallus
Database: miEAA, GO Annotations indirect mature

microRNAs (1):
- gga-miR-130a-3p
